# BIOCARTA_LIS1_PATHWAY

Organism: Homo sapiens
Source: MSigDB C2, Enrichment Map gene sets

Genes (14):
DCTN1, LRP8, CSNK2A1, PAFAH1B1, RELN, DCTN6, DYNLL1, DNAH2, DNAH8, DCTN3, CDK5R1, DNAH6, CDK5, NDEL1
